Organism: Bos taurus
Source: Gene Ontology annotations
Aspect: molecular function
Evidence codes: IEA electronic annotation

Genes annotated directly (2):
- CCL5 (C-C motif chemokine ligand 5): enables, IEA
- CNIH4 (cornichon family AMPA receptor auxiliary protein 4): enables, IEA

GO term: CCR5 chemokine receptor binding
Binding to a CCR5 chemokine receptor.
Identifier: GO:0031730
Parent terms: is a CCR chemokine receptor binding
